microRNA set: ATPase regulator activity (GO:0060590)
Species: Homo sapiens
Database: miEAA, GO Annotations indirect mature

microRNAs (24):
hsa-miR-4763-3p hsa-miR-3960 hsa-miR-6789-3p hsa-miR-25-3p hsa-miR-1827 hsa-let-7e-5p hsa-miR-1207-5p hsa-miR-328-3p hsa-miR-6132 hsa-miR-6727-5p hsa-miR-5090 hsa-miR-486-3p hsa-miR-6721-5p hsa-miR-4767 hsa-miR-6832-3p hsa-miR-4433b-5p hsa-miR-4285 hsa-miR-4508 hsa-miR-3141 hsa-miR-4467 hsa-miR-6836-5p hsa-miR-26b-5p hsa-miR-8072 hsa-miR-6775-5p
